Organism: Homo sapiens
Source: LncTarD

Positively regulated targets (1):
- DNAJB6 (DnaJ heat shock protein family (Hsp40) member B6): Lung injury, ceRNA(miR-466m-3p), apoptosis process(+); PMID 32976821

Regulator (lncRNA or gene): Hsp4
